cerebellar ataxia
Mus musculus, Rat Genome Database disease ontology annotations

A hereditary ataxia that is characterized by ataxia originating in the cerebellum.

Identifier: DOID:0050753
Synonyms: adiadochokinesis; cerebellar ataxias; Cerebellar Dysmetria; Cerebellar Hemiataxia; Cerebellar Incoordination; Cerebellar Incoordinations
Parent terms: is a hereditary ataxia; is a Spinocerebellar Ataxias
Child terms with annotated genes: autosomal recessive cerebellar ataxia (75); episodic ataxia type 5 (1); episodic ataxia type 6 (1); hypomyelinating leukodystrophy 8 (2); ITM2B-related cerebral amyloid angiopathy 2 (1); cerebellar ataxia, neuropathy, and vestibular areflexia syndrome (1); mitochondrial myopathy and ataxia (1); cerebellofaciodental syndrome (1); 3-methylglutaconic aciduria type 5 (1); short-rib thoracic dysplasia 9 with or without polydactyly (2); familial hemiplegic migraine 1 (2); Gillespie syndrome (2); Gordon Holmes syndrome (2); autosomal dominant cerebellar ataxia (69); Combined Cerebellar and Peripheral Ataxia with Hearing Loss and Diabetes Mellitus (1); Myelocerebellar Disorder (1); CEREBELLAR ATAXIA, BRAIN ABNORMALITIES, AND CARDIAC CONDUCTION DEFECTS (1); NEURODEGENERATION, CHILDHOOD-ONSET, WITH CEREBELLAR ATAXIA AND COGNITIVE DECLINE (1); CORPUS CALLOSUM, AGENESIS OF, WITH FACIAL ANOMALIES AND CEREBELLAR ATAXIA (1); CAPOS Syndrome (1)
Evidence codes: IAGP association of genotype and phenotype; IDA direct assay; ISO sequence orthology

Genes annotated directly (101):
- Adcy5 (adenylate cyclase 5): ISO from ClinVar PMID:11310626
- Adgrv1 (adhesion G protein-coupled receptor V1): ISO from ClinVar PMID:25741868
- Alx4 (aristaless-like homeobox 4): ISO from ClinVar PMID:19692347
- Atad3a (ATPase family, AAA domain containing 3A): ISO from ClinVar PMID:25741868
- Atcay (ATCAY kinesin light chain interacting caytaxin): susceptibility, ISO PMID:14556008
- Atg4d (autophagy related 4D, cysteine peptidase): ISO from OMIA PMID:25875846
- Atm (ataxia telangiectasia mutated): ISO from ClinVar PMID:11889466
- Atp13a2 (ATPase type 13A2): ISO from ClinVar PMID:16964263
- Atp1a2 (ATPase, Na+/K+ transporting, alpha 2 polypeptide): ISO from ClinVar PMID:16538223
- Atp1a3 (ATPase, Na+/K+ transporting, alpha 3 polypeptide): ISO from ClinVar PMID:20301294
- Atp1b2 (ATPase, Na+/K+ transporting, beta 2 polypeptide): ISO from OMIA PMID:28620085
- Atp8a2 (ATPase, aminophospholipid transporter-like, class I, type 8A, member 2): ISO from ClinVar PMID:25741868
- Braf (B-Raf proto-oncogene, serine/threonine kinase): ISO from ClinVar PMID:17551924
- Brat1 (BRCA1-associated ATM activator 1): ISO from ClinVar PMID:22279524
- Brsk2 (BR serine/threonine kinase 2): ISO from ClinVar PMID:30879638
- Cacna1a (calcium channel, voltage-dependent, P/Q type, alpha 1A subunit): IAGP from MouseDO; ISO from ClinVar PMID:10371528
- Cacna1g (calcium channel, voltage-dependent, T type, alpha 1G subunit): ISO from ClinVar PMID:25741868
- Cep104 (centrosomal protein 104): ISO from ClinVar PMID:32581362
- Cers1 (ceramide synthase 1): treatment, IDA PMID:21625621
- Cit (citron): ISO from ClinVar PMID:25741868
- Clcn7 (chloride channel, voltage-sensitive 7): ISO from ClinVar PMID:20424301
- Coq8a (coenzyme Q8A): ISO from ClinVar PMID:25741868
- Ctsa (cathepsin A): ISO from ClinVar PMID:25741868
- Dock7 (dedicator of cytokinesis 7): ISO from ClinVar PMID:25741868
- Dync1h1 (dynein cytoplasmic 1 heavy chain 1): ISO from ClinVar PMID:25741868
- Dysf (dysferlin): ISO from ClinVar PMID:19084402
- Eya1 (EYA transcriptional coactivator and phosphatase 1): ISO from ClinVar PMID:17576681
- Frmd5 (FERM domain containing 5): ISO from ClinVar PMID:25741868
- Gba2 (glucosidase beta 2): ISO from ClinVar PMID:25741868
- Grid2 (glutamate receptor, ionotropic, delta 2): ISO from ClinVar PMID:25741868
- Grm1 (glutamate receptor, metabotropic 1): ISO from ClinVar PMID:36675067
- Hace1 (HECT domain and ankyrin repeat containing, E3 ubiquitin protein ligase 1): ISO from ClinVar PMID:25741868
- Hars1 (histidyl-tRNA synthetase 1): ISO from ClinVar PMID:25741868
- Hibch (3-hydroxyisobutyryl-Coenzyme A hydrolase): ISO from ClinVar PMID:17160907
- Itpr1 (inositol 1,4,5-trisphosphate receptor 1): ISO from ClinVar PMID:12824425
- Kcnc1 (potassium voltage gated channel, Shaw-related subfamily, member 1): ISO from ClinVar PMID:25401298
- Kcnc3 (potassium voltage gated channel, Shaw-related subfamily, member 3): ISO from ClinVar PMID:16501573
- Kcnd3 (potassium voltage-gated channel, Shal-related family, member 3): ISO from ClinVar PMID:25741868
- Kcnn2 (potassium intermediate/small conductance calcium-activated channel, subfamily N, member 2): ISO from ClinVar PMID:25741868
- Kcnq2 (potassium voltage-gated channel, subfamily Q, member 2): ISO from ClinVar PMID:23934111
- Kcnv2 (potassium channel, subfamily V, member 2): ISO from ClinVar PMID:17896311
- Kif1a (kinesin family member 1A): ISO from ClinVar PMID:25209998
- Kif1c (kinesin family member 1C): ISO from ClinVar PMID:25741868
- Kif7 (kinesin family member 7): ISO from ClinVar PMID:25741868
- L1cam (L1 cell adhesion molecule): ISO from ClinVar PMID:25741868
- L2hgdh (L-2-hydroxyglutarate dehydrogenase): ISO PMID:24573090
- Letm1 (leucine zipper-EF-hand containing transmembrane protein 1): ISO from ClinVar PMID:25741868
- Lrch2 (leucine-rich repeats and calponin homology (CH) domain containing 2): ISO from ClinVar PMID:35351988
- Man2b1 (mannosidase 2, alpha B1): ISO from ClinVar PMID:15035660
- Mapk8ip3 (mitogen-activated protein kinase 8 interacting protein 3): ISO from ClinVar PMID:25741868
- Mecp2 (methyl CpG binding protein 2): ISO from ClinVar PMID:10767337
- Mre11a (MRE11A homolog A, double strand break repair nuclease): ISO from ClinVar PMID:23080121
- mt-Co3 (cytochrome c oxidase III, mitochondrial): ISO from ClinVar PMID:25741868
- mt-Th (tRNA histidine, mitochondrial): ISO from ClinVar PMID:31965079
- Mtcl1 (microtubule crosslinking factor 1): ISO from ClinVar PMID:30548255
- Mttp (microsomal triglyceride transfer protein): ISO from ClinVar PMID:25741868
- Myt1l (myelin transcription factor 1-like): ISO from ClinVar PMID:25741868
- Naxd (NAD(P)HX dehydratase): ISO from ClinVar PMID:25741868
- Nop56 (NOP56 ribonucleoprotein): ISO from ClinVar PMID:25741868
- Npc1 (NPC intracellular cholesterol transporter 1): ISO from ClinVar PMID:10521290
- Nubpl (nucleotide binding protein-like): ISO from ClinVar PMID:20818383
- Nus1 (NUS1 dehydrodolichyl diphosphate synthase subunit): ISO from ClinVar PMID:25741868
- Opa1 (OPA1, mitochondrial dynamin like GTPase): ISO from ClinVar PMID:25741868
- Pde1b (phosphodiesterase 1B, Ca2+-calmodulin dependent): ISO from ClinVar PMID:25741868
- Pex6 (peroxisomal biogenesis factor 6): ISO from ClinVar PMID:19877282
- Piezo2 (piezo-type mechanosensitive ion channel component 2): ISO from ClinVar PMID:25741868
- Pitrm1 (pitrilysin metallepetidase 1): ISO from ClinVar PMID:25741868
- Pla2g6 (phospholipase A2, group VI): ISO from ClinVar PMID:16783378
- Pmm2 (phosphomannomutase 2): ISO from ClinVar PMID:10386614
- Pmpca (peptidase (mitochondrial processing) alpha): ISO from ClinVar PMID:26657514
- Pnpla6 (patatin-like phospholipase domain containing 6): ISO from ClinVar PMID:25741868
- Polg (polymerase (DNA directed), gamma): ISO PMID:20803511
- Polr3b (polymerase (RNA) III (DNA directed) polypeptide B): ISO from ClinVar PMID:22036171
- Pus7 (pseudouridylate synthase 7): ISO from ClinVar PMID:25741868
- Rab24 (RAB24, member RAS oncogene family): ISO from OMIA PMID:11043686
- Rab3a (RAB3A, member RAS oncogene family): ISO from ClinVar PMID:25741868
- Rfc1 (replication factor C (activator 1) 1): ISO from ClinVar PMID:25741868; ISO from CTD PMID:30926972
- Rfx3 (regulatory factor X, 3 (influences HLA class II expression)): ISO from ClinVar PMID:25741868
- Rpgrip1l (Rpgrip1-like): ISO PMID:17558409
- Rpl27a (ribosomal protein L27A): ISO from CTD PMID:21674502
- Rtn4ip1 (reticulon 4 interacting protein 1): ISO from ClinVar PMID:28492532
- Ryr1 (ryanodine receptor 1, skeletal muscle): ISO from ClinVar PMID:25741868
- Sacs (sacsin): ISO from ClinVar PMID:18465152
- Samd9l (sterile alpha motif domain containing 9-like): ISO from ClinVar PMID:25741868
- Sart3 (squamous cell carcinoma antigen recognized by T cells 3): ISO from ClinVar PMID:37296101
- Satb2 (special AT-rich sequence binding protein 2): ISO from ClinVar PMID:25741868
- Scn2a (sodium channel, voltage-gated, type II, alpha): ISO from ClinVar PMID:18414213
- Scn8a (sodium channel, voltage-gated, type VIII, alpha): ISO from CTD PMID:16236810; ISO from ClinVar PMID:25741868
- Sel1l (sel-1 suppressor of lin-12-like (C. elegans)): ISO from OMIA PMID:22719266
- Slc52a3 (solute carrier protein family 52, member 3): ISO from ClinVar PMID:25741868
- Snx14 (sorting nexin 14): ISO from ClinVar; ISO from CTD PMID:25848753
- Spen (spen family transcription repressor): ISO from ClinVar PMID:25741868
- Stub1 (STIP1 homology and U-Box containing protein 1): ISO from ClinVar PMID:24719489
- Surf1 (surfeit gene 1): ISO from ClinVar PMID:10443880
- Syne1 (spectrin repeat containing, nuclear envelope 1): ISO PMID:17503513; ISO from ClinVar PMID:25741868
- Tbc1d24 (TBC1 domain family, member 24): ISO from ClinVar PMID:24033266
- Unc13a (unc-13 homolog A): ISO from ClinVar PMID:25741868
- Vps39 (VPS39 HOPS complex subunit): ISO from ClinVar PMID:25741868
- Wdr81 (WD repeat domain 81): ISO from ClinVar PMID:25741868
- Zbtb18 (zinc finger and BTB domain containing 18): ISO from ClinVar PMID:27598823
- Zfp236 (zinc finger protein 236): ISO from ClinVar PMID:25741868

Genes annotated directly: ISO from ClinVar (25):
Chd8, Cntn4, Ctnnb1, Cul4b, Elovl4, Elovl5, Fitm2, Kdm5b, Kmt2a, Kmt2b, Kmt5b, Kpna4, Mboat7, Nexmif, Phf8, Prkcg, Pura, Sema6b, Shank3, Slc2a1, Stxbp1, Tcf20, Tdp2, Tenm4, Tubb4a

Further genes annotated to more specific terms (124):
- 4930550C14Rik (RIKEN cDNA 4930550C14 gene)
- Afg3l2 (AFG3-like AAA ATPase 2)
- Agtr1a (angiotensin II receptor, type 1a)
- Ankfy1 (ankyrin repeat and FYVE domain containing 1)
- Ano10 (anoctamin 10)
- Apoa1 (apolipoprotein A-I)
- Apob (apolipoprotein B)
- Aptx (aprataxin)
- Atg5 (autophagy related 5)
- Atg7 (autophagy related 7)
- Atn1 (atrophin 1)
- Atp5f1b (ATP synthase F1 subunit beta)
- Atxn1 (ataxin 1)
- Atxn10 (ataxin 10)
- Atxn2 (ataxin 2)
- Atxn3 (ataxin 3)
- Atxn7 (ataxin 7)
- Bak1 (BCL2-antagonist/killer 1)
- Bax (BCL2-associated X protein)
- Bean1 (brain expressed, associated with Nedd4, 1)
- Becn1 (beclin 1, autophagy related)
- Bik (BCL2-interacting killer)
- Brf1 (BRF1, RNA polymerase III transcription initiation factor 90 kDa subunit)
- Ca8 (carbonic anhydrase 8)
- Cacnb4 (calcium channel, voltage-dependent, beta 4 subunit)
- Camta1 (calmodulin binding transcription activator 1)
- Camta2 (calmodulin binding transcription activator 2)
- Caprin1 (cell cycle associated protein 1)
- Ccdc88c (coiled-coil domain containing 88C)
- Cdh1 (cadherin 1)
- Coa7 (cytochrome c oxidase assembly factor 7)
- Cwf19l1 (CWF19 like cell cycle control factor 1)
- Dab1 (disabled 1)
- Dnajc19 (DnaJ heat shock protein family (Hsp40) member C19)
- Dnajc3 (DnaJ heat shock protein family (Hsp40) member C3)
- Dnmt1 (DNA methyltransferase 1)
- Eef2 (eukaryotic translation elongation factor 2)
- Eif2a (eukaryotic translation initiation factor 2A)
- Ep300 (E1A binding protein p300)
- Ercc4 (excision repair cross-complementing rodent repair deficiency, complementation group 4)
- Exosc5 (exosome component 5)
- Fat1 (FAT atypical cadherin 1)
- Fat2 (FAT atypical cadherin 2)
- Fgf14 (fibroblast growth factor 14)
- Frmd4a (FERM domain containing 4A)
- Fxn (frataxin)
- Gdap2 (ganglioside-induced differentiation-associated-protein 2)
- Hdac4 (histone deacetylase 4)
- Hlcs (holocarboxylase synthetase (biotin- [propriony-Coenzyme A-carboxylase (ATP-hydrolysing)] ligase))
- Hmox1 (heme oxygenase 1)
- Hspa5 (heat shock protein family A (Hsp70) member 5)
- Hspa8 (heat shock protein family A (Hsp70) member 8)
- Hyou1 (hypoxia up-regulated 1)
- Ifng (interferon gamma)
- Ift140 (intraflagellar transport 140)
- Il2 (interleukin 2)
- Il6 (interleukin 6)
- Itm2b (integral membrane protein 2B)
- Kif26b (kinesin family member 26B)
- Mme (membrane metallo endopeptidase)
- Msh6 (mutS homolog 6)
- Msto1 (misato 1, mitochondrial distribution and morphology regulator)
- mt-Cytb (cytochrome b, mitochondrial)
- mt-Nd1 (NADH dehydrogenase 1, mitochondrial)
- Ndufv1 (NADH:ubiquinone oxidoreductase core subunit V1)
- Nid1 (nidogen 1)
- Nptx1 (neuronal pentraxin 1)
- Nqo1 (NAD(P)H dehydrogenase, quinone 1)
- P4hb (prolyl 4-hydroxylase, beta polypeptide)
- Palb2 (partner and localizer of BRCA2)
- Pax6 (paired box 6)
- Pcna (proliferating cell nuclear antigen)
- Pdia3 (protein disulfide isomerase associated 3)
- Pdyn (prodynorphin)
- Pik3r5 (phosphoinositide-3-kinase regulatory subunit 5)
- Pld3 (phospholipase D family member 3)
- Pnkp (polynucleotide kinase 3'- phosphatase)
- Pnpt1 (polyribonucleotide nucleotidyltransferase 1)
- Polr3a (polymerase (RNA) III (DNA directed) polypeptide A)
- Ppp2r2b (protein phosphatase 2, regulatory subunit B, beta)
- Prdm16 (PR domain containing 16)
- Prdx3 (peroxiredoxin 3)
- Prx (periaxin)
- Pum1 (pumilio RNA-binding family member 1)
- Rnf216 (ring finger protein 216)
- Rnu12 (RNA U12, small nuclear)
- Rubcn (RUN domain and cysteine-rich domain containing, Beclin 1-interacting protein)
- S100b (S100 protein, beta polypeptide, neural)
- Scyl1 (SCY1-like 1 (S. cerevisiae))
- Septin11 (septin 11)
- Setx (senataxin)
- Sil1 (SIL1 nucleotide exchange factor)
- Skor2 (SKI family transcriptional corepressor 2)
- Slc18a2 (solute carrier family 18 (vesicular monoamine), member 2)
- Slc1a3 (solute carrier family 1 (glial high affinity glutamate transporter), member 3)
- Slc9a1 (solute carrier family 9 (sodium/hydrogen exchanger), member 1)
- Smyd3 (SET and MYND domain containing 3)
- Spg21 (SPG21, maspardin)
- Sptbn2 (spectrin beta, non-erythrocytic 2)
- Syt14 (synaptotagmin XIV)
- Tbp (TATA box binding protein)
- Tdp1 (tyrosyl-DNA phosphodiesterase 1)
- Tgfbr1 (transforming growth factor, beta receptor I)
- Tgm6 (transglutaminase 6)
- Th (tyrosine hydroxylase)
- Thap11 (THAP domain containing 11)
- Thg1l (tRNA-histidine guanylyltransferase 1-like (S. cerevisiae))
- Tmem240 (transmembrane protein 240)
- Tpp1 (tripeptidyl peptidase I)
- Trpc3 (transient receptor potential cation channel, subfamily C, member 3)
- Trpv4 (transient receptor potential cation channel, subfamily V, member 4)
- Ttbk2 (tau tubulin kinase 2)
- Ttpa (tocopherol (alpha) transfer protein)
- Twnk (twinkle mtDNA helicase)
- Uba5 (ubiquitin-like modifier activating enzyme 5)
- Vldlr (very low density lipoprotein receptor)
- Vps13d (vacuolar protein sorting 13D)
- Vps41 (VPS41 HOPS complex subunit)
- Vwa3b (von Willebrand factor A domain containing 3B)
- Wdr19 (WD repeat domain 19)
- Wdr45 (WD repeat domain 45)
- Wwox (WW domain-containing oxidoreductase)
- Xrcc1 (X-ray repair complementing 1)
- Zfhx3 (zinc finger homeobox 3)
